# heme biosynthetic process

Organism: Candidozyma auris
Source: Gene Ontology annotations
Aspect: biological process
Evidence codes: IEA electronic annotation

The chemical reactions and pathways resulting in the formation of heme, any compound of iron complexed in a porphyrin (tetrapyrrole) ring, from less complex precursors.

Genes annotated directly (2):
- B9J08_004706: acts upstream of or within, IEA
- CJI97_001463: acts upstream of or within, IEA

Further genes annotated to more specific terms (4):
- CJI97_004745
- CJI97_002076
- CJI97_004689
- CJI97_002524

Identifier: GO:0006783
Synonyms: haem biosynthesis; haem biosynthetic process; heme anabolism; heme biosynthesis; heme formation; heme synthesis
Parent terms: is a porphyrin-containing compound biosynthetic process; is a heme metabolic process; is a pigment biosynthetic process
Child terms with annotated genes: heme A biosynthetic process (1); siroheme biosynthetic process (2); heme O biosynthetic process (1)
